Organism: Arabidopsis thaliana
Source: Gene Ontology annotations
Aspect: molecular function
Evidence codes: IDA direct assay

Shown not to apply (1):
- D-CDES (D-cysteine desulfhydrase): enables, IDA PMID:15720402

GO term: 1-aminocyclopropane-1-carboxylate deaminase activity
Catalysis of the reaction: 1-aminocyclopropane-1-carboxylate + H2O = 2-oxobutanate + NH4.
Identifier: GO:0008660
Parent terms: is a deaminase activity
